Organism: Mus musculus
Source: Alliance of Genome Resources curated wild-type expression
Aspect: anatomical structure

Genes expressed here (6):
- Trim25 (tripartite motif-containing 25): (TS28, RNA in situ) PMID:7592654
- Krt8 (keratin 8): (TS28, immunohistochemistry) PMID:19672307
- Esr1 (estrogen receptor 1 (alpha)): (TS28, RNA in situ) PMID:7592654
- Spry1 (sprouty RTK signaling antagonist 1): (TS28, knock-in reporter) PMID:27621461
- Elf5 (E74-like factor 5): (TS28, knock-in reporter) PMID:17938949
- Lmo4 (LIM domain only 4): (TS28, immunohistochemistry) PMID:15805422; (TS28, knock-in reporter) PMID:15805422

Structure: mammary gland luminal epithelium
Identifier: EMAPA:37902
Parent terms: is a mammary gland epithelium
